Organism: Homo sapiens
Source: GeneSigDB
Tissue: Bone Marrow
Study organism: Human
Platform: affy_HG-U95Av2
Source paper: PMID 12411319, Table41

Genes (46):
MLF2 NKG7 MTMR11 PAGE1 CXCL12 MAGEA3 AC008810.1 MAGEA1 PSMD11 FERMT2 EPCAM PF4 PTPRN ARFIP1 CDK2AP2 TOM1 GPRC5A TP63 MAGEA6 STAT2 DYRK2 DLEC1 LCP2 TRAM2 IFNAR1
ZNF117 STIP1 CD9 TK1 GDF15 MNDA DUSP14 NCOR1 UPK3A MALL RGS19 TSPAN8 PPP1R8 IER3 CRIPTO3 NFE2 HRAS CCND1 JUND PIK3CG RHOH

Signature: BoneMarrow_Hofmann02_47genes
Table 4. Genes differentially expressed in CD34+ cells from patients with low-risk and high-risk MDS These genes were selected because a greater than 5-fold difference in expression occurred in CD34+ cells from marrow samples in patients with low-risk compared with high-risk MDS. Accession indicates GenBank accession number; -fold  mean fold change
